TG(16:1(9Z)/16:1(9Z)/18:2(9Z,12Z))[iso3]
Homo sapiens, Harmonizome dataset HMDB Metabolites of Enzymes

Link: http://www.hmdb.ca/metabolites/HMDB05435
Set type: metabolite
Association: protein-metabolite associations by manual literature curation
Measurement: association by literature curation

Genes (30):
- DGAT1 (diacylglycerol O-acyltransferase 1)
- PNLIPRP3 (pancreatic lipase related protein 3)
- CEL (carboxyl ester lipase)
- PNLIPRP2 (pancreatic lipase related protein 2 (gene/pseudogene))
- PNPLA4 (patatin like domain 4, phospholipase and triacylglycerol lipase)
- MTTP (microsomal triglyceride transfer protein)
- MOGAT1 (monoacylglycerol O-acyltransferase 1)
- APOC2 (apolipoprotein C2)
- LIPG (lipase G, endothelial type)
- DGAT2 (diacylglycerol O-acyltransferase 2)
- CPT1B (carnitine palmitoyltransferase 1B)
- MGLL (monoglyceride lipase)
- PLB1 (phospholipase B1)
- P4HB (prolyl 4-hydroxylase subunit beta)
- LIPF (lipase F, gastric type)
- PNPLA2 (patatin like domain 2, triacylglycerol lipase)
- PNLIP (pancreatic lipase)
- GPAT3 (glycerol-3-phosphate acyltransferase 3)
- CPT2 (carnitine palmitoyltransferase 2)
- CES1 (carboxylesterase 1)
- PLIN4 (perilipin 4)
- LIPA (lipase A, lysosomal acid type)
- LIPE (lipase E, hormone sensitive type)
- CPT1A (carnitine palmitoyltransferase 1A)
- MOGAT2 (monoacylglycerol O-acyltransferase 2)
- PNPLA3 (patatin like domain 3, 1-acylglycerol-3-phosphate O-acyltransferase)
- PNLIPRP1 (pancreatic lipase related protein 1)
- LPL (lipoprotein lipase)
- MOGAT3 (monoacylglycerol O-acyltransferase 3)
- LIPC (lipase C, hepatic type)
